Relations of Saccharomyces cerevisiae COQ6 in curated interaction databases, through Pathway Commons

COQ6 interacts with CCR4 (BioGRID) [PMID 29158339]; CDC25 (IntAct) [PMID 19841731]; COQ3 (BioGRID) [PMID 15792955, 25631044]; COQ4 (BioGRID) [PMID 25631044]; COQ5 (BioGRID) [PMID 25631044]; COQ9 (IntAct/BioGRID) [PMID 17391640, 25631044, 28539364, 28736527]; SAP30 (IntAct) [PMID 16554755]; SML1 (IntAct/BioGRID) [PMID 16554755]; SSA2 (IntAct) [PMID 16429126].
COQ6 is affected by FAD(3-) (IntAct) [PMID 14681455, 24470391]; iron cation (IntAct) [PMID 14681455, 24470391].
COQ6 is in a complex with COQ3 (IntAct) [PMID 14681455, 24470391]; COQ4 (IntAct) [PMID 14681455, 24470391]; COQ5 (IntAct) [PMID 14681455, 24470391]; COQ9 (IntAct) [PMID 14681455, 24470391].